Gene list: GPD1
Species: Homo sapiens
Database: Harmonizome dataset Pathway Commons Protein-Protein Interactions
Description: glycerol-3-phosphate dehydrogenase 1 (soluble). This gene encodes a member of the NAD-dependent glycerol-3-phosphate dehydrogenase family. The encoded protein plays a critical role in carbohydrate and lipid metabolism by catalyzing the reversible conversion of dihydroxyacetone phosphate (DHAP) and reduced nicotine adenine dinucleotide (NADH) to glycerol-3-phosphate (G3P) and NAD+. The encoded cytosolic protein and mitochondrial glycerol-3-phosphate dehydrogenase also form a glycerol phosphate shuttle that facilitates the transfer of reducing equivalents from the cytosol to mitochondria. Mutations in this gene are a cause of transient infantile hypertriglyceridemia. Alternatively spliced transcript variants encoding multiple isoforms have been observed for this gene. [provided by RefSeq, Mar 2012] (NCBI Entrez Gene Database, 2819)
Link: http://www.ncbi.nlm.nih.gov/gene/2819
Set type: interacting protein
Association: protein-protein associations from low-throughput or high-throughput protein-protein interaction data
Measurement: association by data aggregation

Genes (4):
PTN, GK, POMP, MDH1
